cytidine kinase activity
Schizosaccharomyces pombe, Gene Ontology annotations

Catalysis of the reaction: ATP + cytidine = ADP + CMP.

Identifier: GO:0043771
Parent terms: is a nucleoside kinase activity
Aspect: molecular function
Evidence codes: IEA electronic annotation

Genes annotated directly (2):
- urk1 (uridine kinase/uracil phosphoribosyltransferase): enables, IEA
- yfh7 (uridine kinase): enables, IEA
